# anhidrosis

Organism: Mus musculus
Source: Mouse Genome Informatics, Mammalian Phenotype annotations of single-gene genotypes

complete absence of sweating in response to appropriate stimuli

Genes whose perturbation gives this phenotype (1):
- Eda (ectodysplasin-A): Eda<Ta>/Y PMID:2348861

Identifier: MP:0013370
Synonyms: absent sweating
Parent terms: is a abnormal sweat gland secretion
